Organism: Homo sapiens
Source: Enrichr library Rare Diseases AutoRIF ARCHS4 Predictions
Set type: genes associated with a disease
Resource: https://amp.pharm.mssm.edu/geneshot/

Genes (200):
ABL1, ACIN1, ACTN1, ACTN4, ADCY6, AKT1, ANKRD52, AP3D1, ARFGEF2, ARHGAP35, ARHGEF16, ARHGEF34P, ARHGEF35, ARHGEF5, ATP2A2, ATP8B1, B3GNT3, B4GALNT3, BAIAP2L1, BCAR1, BCL9L, BLTP2, CALR, CANT1, CAPN1,
CAPN2, CAPN5, CAPN8, CBLC, CCND1, CD151, CD2AP, CDC42BPB, CDC42BPG, CDC42EP1, CDC42EP5, CDH1, CDH17, CDX1, CDX2, CEP170B, CGN, CLCA4, CLDN4, CLDN7, CNNM4, CNOT12, COL5A1, CREB3L1, CTNNA1,
CTNND1, DAG1, DSG2, DVL3, EIF4G1, ELF3, EPCAM, EPHA2, EPS8L2, EPS8L3, ERBB3, ERGIC1, ESRP2, EXT1, F11R, FAM120A, FAM3D, FCGBP, FKBP10, FLNB, FUT3, FXYD3, GAL3ST2, GALNT10, GANAB,
GCN1, GIPC1, GMDS, GNA11, GNG12, GOLM1, GPA33, GPR107, GTF3C1, HDGF, HDLBP, HNRNPUL1, HSD11B2, HUWE1, HYOU1, ICMT, INCENP, INF2, INPPL1, IPO7, ITGA3, ITGB1, ITGB5, ITPR3, JUP,
KDELR2, KDM5C, KHSRP, KIAA1671, KIF1C, KIRREL1, KLF5, KRT20, LAD1, LAMB1, LAMB2, LAMC1, LASP1, LGALS4, LIMA1, LMNA, LMNB2, LMO7, LRP5, LRRC59, LSR, LYPD8, MALL, MGAT4B, MISP,
MLEC, MOGS, MPRIP, MST1R, MUC13, MYH14, MYH9, MYO1B, MYO1C, MYO1D, MYO5B, MYOF, NACC1, NBL1, NDST1, NFE2L1, NHSL3, NIBAN2, NOMO1, OSMR, P4HB, PARVA, PDIA4, PKP3, PLCB3,
PLXNB2, PRR15L, PRSS8, PSMD3, PTBP1, PTK7, PTPRF, PTPRK, RAD23B, REG4, RHBDF1, RRBP1, SACK1H, SCNN1A, SDC1, SEC16A, SEC61A1, SERINC2, SERPINH1, SH3BP4, SH3D19, SH3PXD2A, SHC1, SHROOM3, SLC12A4,
SLC39A7, SLC9A1, SMG5, SMTN, SNX33, SPINT1, ST14, SUPT6H, SURF4, TEAD1, TEAD3, TFF3, TJP3, TM9SF3, TMEM54, TPM4, TRAM2, TRIO, TSPAN8, UPF1, VCL, WDR1, ZC3H7B, ZDHHC5, ZNF664

Gene set: Glassy cell carcinoma of the cervix
